MP_DECREASED_ADRENAL_GLAND_ZONA_FASCICULATA_SIZE
Mus musculus, MSigDB 2026.2.Mm, Mammalian Phenotype Ontology

decrease in the size of the wide middle zone of the adrenal cortex that produces cortisol

Exact source: MP:0014287

Members (6):
Crh, Crhr1, Nr3c1, Pbx1, Pdpk1, Pomc
